# TRIM22 (tripartite motif containing 22)

Organism: Homo sapiens
Source: TFLink, small-scale evidence

Targets (2):
- NFKB1 (nuclear factor kappa B subunit 1): inferred by curator [TRRUST]; PMID 29087512, 21651891
- RELA (RELA proto-oncogene, NF-kB subunit): chromatin immunoprecipitation assay, inferred by curator [ReMap, TRRUST]; PMID 29087512, 29126285, 21651891
